microRNA set: Highly expressed in Macrophage
Species: Rattus norvegicus
Database: miEAA, Cellular miRNAome Highly expressed mature

microRNAs (9):
rno-miR-146b-5p rno-let-7c-5p rno-let-7f-5p rno-miR-22-3p rno-miR-191a-5p rno-miR-181a-5p rno-miR-21-5p rno-miR-92a-3p rno-miR-378a-3p
